Galactosemia
Rattus norvegicus, PathWhiz, Enrichment Map gene sets

Identifier: PW000200
Note: members projected from human orthologs

Genes (11):
Akr1b1, B4galt1, G6pc1, Gaa, Gale, Galt, Gla, Glb1, Lct, Pgm1, Ugp2
